Organism: Homo sapiens
Source: Human Phenotype Ontology gene annotations

Genes with this phenotype in their diseases (1):
- SLC51A (solute carrier family 51 member A): cholestasis, progressive familial intrahepatic, 6 (OMIM:619484, 1/1)

Phenotype: Bleeding requiring red cell transfusion
Bleeding sufficiently severe as to require red cell transfusion (WHO Grade 3 or 4).
Identifier: HP:0011888
Parent terms: is a Abnormal bleeding
